Disease: Diamond-Blackfan anemia 7
Species: Mus musculus
Database: Rat Genome Database disease ontology annotations
Description: A Diamond-Blackfan anemia that has material basis in heterozygous mutation in the RPL11 gene on chromosome 1p36.11.
Identifier: DOID:0111878
Synonyms: DBA7; RPL11-related Diamond-Blackfan anemia
Parent terms: is a autosomal dominant disease; is a Diamond-Blackfan anemia
Evidence codes: IAGP association of genotype and phenotype; IMP mutant phenotype; ISO sequence orthology

Genes annotated directly (1):
- Rpl11 (ribosomal protein L11): IAGP from MouseDO; IMP PMID:26489471; ISO from CTD; 7 more
